PMC9473489-CTM2-12-e990-s010.xlsx-five UP DEGs list-Unnamed 9
Homo sapiens, Enrichr library Rummagene signatures

Study: PMC9473489
Set type: gene sets mined from supplementary tables of open-access papers
Resource: https://rummagene.com/

Labelled up (14):
- PGS1 (phosphatidylglycerophosphate synthase 1)
- TMEM184B (transmembrane protein 184B)
- METRNL (meteorin like, glial cell differentiation regulator)
- PYHIN1 (pyrin and HIN domain family member 1)
- SPRED2 (sprouty related EVH1 domain containing 2)
- SLC16A3 (solute carrier family 16 member 3)
- LY6E (lymphocyte antigen 6 family member E)
- BCAT1 (branched chain amino acid transaminase 1)
- AFAP1 (actin filament associated protein 1)
- TRIB3 (tribbles pseudokinase 3)
- MNDA (myeloid cell nuclear differentiation antigen)
- CADM1 (cell adhesion molecule 1)
- NCAM1 (neural cell adhesion molecule 1)
- TXN (thioredoxin)
